Filimarisin
Homo sapiens, DSigDB

Evidence: text mining of abstracts

Genes named with it (7):
- ABCA1 (ATP binding cassette subfamily A member 1): PMID 22366262, 23055522, 23462190, 22677519, 22179027, 22179027
- CAV3 (caveolin 3): PMID 23510831, 20835266, 21340433, 21340433, 22316086, 22316086
- CDT1 (chromatin licensing and DNA replication factor 1): PMID 21786699, 21786699, 21786699, 24648507, 24648507, 22677519
- EGFR (epidermal growth factor receptor): PMID 20054340, 20957431, 21172357, 23818521, 23818521
- MAPK3 (mitogen-activated protein kinase 3): PMID 20561599, 23549814, 21861625, 23818521, 24980223
- NPC1 (NPC intracellular cholesterol transporter 1): PMID 21596811, 22404083, 21397712, 21317782, 21317782, 22277650
- NPC2 (NPC intracellular cholesterol transporter 2): PMID 22277650, 24001525, 23773996, 22367786, 22073306, 20469965
